Organism: Homo sapiens
Source: Harmonizome dataset CCLE Cell Line Gene CNV Profiles
Set type: cell line
Association: gene-cell line associations by copy number variation of gene across cell lines
Measurement: copy number variation by microarray

High copy number (8):
NAV2, DIAPH2, KCND3, SPACA5B, SPACA5, NOTCH1, LRRCC1, RHD

Low copy number (622):
RAB9B, LOC286437, H2BW2, TMSB15B, SLC25A53, GLRA4, MORF4L2, VCX, FAM199X, MIR4774, ZNF331, MORF4L2-AS1, PLP1, ZCCHC18, TMEM31, TBC1D3C, CCL4L1, CCL4L2, CCL3L1, CCL3L3, ZMIZ1, BRAF, MSLN, LOC440704, SPATA17,
PAG1, KCNQ5, LOC439994, ESRRG, VAV3, ADAM6, PRKG1, GRAP, MIR1252, CSRP2, ZDHHC17, ADCY8, CERS6, LLPH, PPP1R12A, PNPLA4, RPSAP52, HELB, TMBIM4, E2F7, NUTM2A-AS1, IRAK3, VSTM1, MIR372, MIR371A,
MIR373, MIR371B, ASB8, PFKM, OR10AD1, CCDC184, SENP1, COL2A1, TMEM106C, MIR518A2, MIR516B1, MIR517C, MIR518E, MIR521-1, MIR527, MIR516A1, MIR520H, MIR519A1, MIR522, TBC1D30, LINC02389, MSRB3, HMGA2, AMZ2P1, GNA13,
LRRC37A3, SLC48A1, CACNG6, NCK2, XPOT, TBK1, MIR548C, MIR548Z, NLRP12, MIR520E, MIR515-1, MIR515-2, MIR519E, MIR518C, MIR520C, MIR526A1, MIR519D, MIR519C, MIR1283-1, MIR525, MIR523, MIR524, MIR520A, MIR518B, MIR520F,
MIR521-2, MIR526B, MIR520B, MIR517A, MIR518F, MIR518D, MIR519B, MIR518A1, MIR1283-2, MIR526A2, MIR516B2, MIR516A2, MIR519A2, RAI14, MYADM, GNS, WIF1, LEMD3, HDAC7, RAPGEF3, MIR498, MIR512-1, MIR1323, MIR512-2, C12orf56,
GUCA1B, MRPS10, ZNF813, MIR520G, MIR520D, MIR517B, ZNF808, H2BW1, PALM2AKAP2, NAV3, CACNG8, MIR935, CACNG7, DPRX, VN1R4, FAM90A27P, BIRC8, ZNF845, GUCA1A, TPM3P9, PGC, PRICKLE4, FRS3, TOMM6, ZNF137P,
RASSF3, ZNF701, ZNF534, ZNF347, MIR4641, ZNF132, TBCC, ATP6V0CP3, BICRAL, RPL7L1, PEX39, ZNF600, ZNF611, ZNF321P, ZNF320, TFEB, VN1R2, VDR, HCRTR2, GFRAL, BYSL, MED20, TAF8, TSPO2, APOBEC2,
OARD1, TREML1, TREM2, TREM1, TREML3P, TREML4, TREML5P, NCR2, PAWR, KLHDC3, PEX6, PTCRA, PPP2R5D, CNPY3, RRP36, CUL7, MRPL2, GNMT, MEA1, KLC4, ZNF880, ZNF528, MIR643, ZNF610, SLC29A1,
SLC35B2, NFKBIE, HSP90AB1, MIR4647, TMEM151B, ZNF665, FOXP4, LOC284379, CLEC11A, UBR2, PRPH2, TREML2, TDRG1, ZNF677, PPP2R1A, ZNF836, MIR4642, SPATS1, ZNF616, ZNF765, ZNF761, ERVV-2, ERVV-1, USP49, UNC5CL,
NFYA, ZNF766, ZNF480, DRC5, FBXO9, ZNF578, ZNF415, GPR32, SNORD88C, MRPL14, TMEM63B, CAPN11, SHANK1, ZNF160, TRERF1, GSTA3, ZNF702P, ZNF816, SACK1B, LINC00951, ZNF816-ZNF321P, C6orf132, CDC5L, MOCS1, ZNF614,
ZNF432, HAS1, FPR1, MIRLET7E, MIR125A, MIR99B, SPACA6, AARS2, GSTA4, CILK1, GCM1, ACP4, SNORD88B, SNORD88A, C19orf48P, KLK3, LINC01530, ZNF175, SIGLEC8, CEACAM18, SIGLEC6, CRISP2, CRISP3, PGK2, GUSBP4,
C6orf141, RHAG, GLYATL3, SIGLEC7, SIGLEC9, ZNF613, ZNF350, ZNF615, GSTA5, FPR2, SYT1, RAB23, BAG2, CLSTN2, LINC03040, ZNF525, COL21A1, RPS16P5, MIR5685, IL17F, MIR206, IL17A, MIR133B, ELOVL5, SIGLEC17P,
CD33, SIGLECL1, IGLON5, C19orf84, ETFB, CLDND2, NKG7, VSIG10L, LIM2, LOC100129083, SIGLEC10, KLK5, KLK12, KLK11, KLK9, KLK14, KLK8, KLK10, KLK13, CTU1, LOC730101, PAQR8, EFHC1, CCND3, MCM3,
GSTA7P, TMEM277P, KLK1, MMUT, KCNK16, CENPQ, CRISP1, BMP5, ENPP5, ENPP4, ZNF649, KLKP1, KLK4, KCNK17, BEND6, KLHL31, DEFB114, DEFB133, DEFB112, DEFB110, DEFB113, TDRD6, PLA2G7, ANKRD66, SLC25A27,
VEGFA, RSPH9, MRPS18A, MAD2L1BP, GTPBP2, TFAP2D, ADCY10P1, KLK6, KLK7, ADGRF5, MDC1, TUBB, IER3, FLOT1, ZNF577, LRRC1, CLPSL2, MEP1A, DEF6, ZNF76, FANCE, RPL10A, TJAP1, LRRC73, DLK2,
YIPF3, POLR1C, XPO5, POLH, ZNF451, KIAA1586, TFAP2B, NRM, PPP1R18, C6orf136, DHX16, ATAT1, ZNF841, TINAG, DNPH1, ZNF318, CRIP3, SLC22A7, TTBK1, TRAM2, ZNF83, KIF6, ADGRF1, KCNK5, FPR3,
KIFC1, ZBTB9, SAYSD1, ADGRF4, ZNF468, OPN5, ADGRF2P, DAXX, PFDN6, RGL2, TAPBP, ZBTB22, MIR1275, SMIM29, HMGA1, RPS10, RPS10-NUDT3, NUDT3, CYP39A1, MIR586, LHFPL5, SRPK1, MIR5690, ARMC12, LINC01512,
TEAD3, SCUBE3, WASHC2A, SPDEF, PACSIN1, MIR4640, VARS2, SFTA2, DDR1, GTF2H4, MUC21, LINC01016, MLN, LEMD2, RPS18, WDR46, B3GALT4, SRF, PTK7, CUL9, FKBPL, ATF6B, UQCC2, SIGLEC12, TMEM14A,
RUNX2, MIR5004, CUTA, PHF1, BAK1, GGNBP1, LINC00336, CLPS, LOC100131047, SNRPC, PRKCG, TCP11, CLPSL1, MAPK13, PPARD, TULP1, MDGA1, GNL1, HLA-E, BRPF3, HCG27, POU5F1, TCF19, HLA-C, MUC22,
CDSN, C6orf15, MUCL3, TNFRSF21, RXRB, COL11A2, HLA-DPA1, RING1, MIR219A1, HCG25, HSD17B8, SLC39A7, VPS52, ILRUN, ITPR3, ABCC10, CCDC167, PIM1, RNF8, GRAPL, DAAM2, SYNGAP1, GLO1, PSORS1C2, MIR877,
ABCF1, PPP1R10, PRR3, MRPS18B, TAF11, BLTP3A, PTCHD4, SLC26A8, MAPK14, HLA-DMB, MLIP-IT1, PSORS1C1, PKHD1, HLA-DOA, BRD2, HMGCLL1, AIF1, CMTR1, TNXA, CYP21A2, CYP21A1P, ETV7, BNIP5, HLA-DQA2, PPIL1,
LOC100506085, TBC1D22B, TMEM217, ZFAND3, ZNF28, HLA-DMA, HLA-DRA, PKD1L2, TSBP1, CDKN1A, RAB44, MCCD1, HLA-L, RPP21, SRSF3, PSORS1C3, SNORD84, DST, ATP6V1G2, NFKBIL1, TNF, LTA, LTB, NCR3, LST1,
GPANK1, CSNK2B, LY6G5C, APOM, MIR4646, C6orf47, LY6G5B, C4B_2, C4B, WHR1, DXO, C4A, MIR1236, PXT1, GSTA1, GRM4, C6orf89, MICB, ANKS1A, BTNL2, PI16, STK38, PSMB8-AS1, PSMB8, TAP2,
MIR3925, AGPAT1, EGFL8, RNF5, PRRT1, PPT2, PPT2-EGFL8, LOC100507547, SNORD117, DDX39B, HLA-B, ATP6V1G2-DDX39B, TRIM40, TRIM15, TRIM10, TRIM26, EHMT2, SNORD52, HSPA1B, SNHG32, SLC44A4, C2, ZBTB12, CFB, SNORD48,
NEU1, LY6G6E, LY6G6D, ABHD16A, LY6G6C, MPIG6B, CLIC1, VARS1, SAPCD1, LY6G6F, VWA7, DDAH2, MSH5, MSH5-SAPCD1, TNXB, SKIC2, NELFE, GLP1R, MTCH1, DNAH8, HCG23, RCAN2

Set: MEC2
cell line derived from haematopoietic and lymphoid tissue (Cancer Cell Line Encyclopedia)
